tRNA wobble base cytosine methylation
Aspergillus nidulans FGSC A4, Gene Ontology annotations

The process in which the base of cytosine at position 34 in the anticodon of a tRNA is post-transcriptionally methylated at the C5 position.

Identifier: GO:0002127
Synonyms: wobble position m5C biosynthesis
Parent terms: is a tRNA wobble cytosine modification; is a tRNA C5-cytosine methylation
Aspect: biological process
Evidence codes: IBA biological aspect of ancestor

Genes annotated directly (1):
- ANIA_00757 (tRNA (cytosine-C5-)-methyltransferase): involved in, IBA
